mmu-miR-671-3p
Mus musculus, DIANA-TarBase v9

Targets supported by HITS-CLIP (9):
Ap1b1, Atrx, Dnajc7, Fbxo45, Itsn1, Myo10, Osbpl1a, Prmt5, Ttn

Targets supported by qCLASH (1):
Wdr43
